Organism: Saccharomyces cerevisiae S288C
Source: Gene Ontology annotations
Aspect: molecular function
Evidence codes: EXP inferred from experiment; IBA biological aspect of ancestor; IDA direct assay; IEA electronic annotation; IMP mutant phenotype

Genes annotated directly (5):
- KNS1: enables, IDA PMID:8910305; IMP PMID:8910305; IEA
- HRR25: enables, IDA (has input HRR25) PMID:7803855; IEA
- PBS2: enables, EXP PMID:38270553; IEA
- SWE1: enables, IDA PMID:8253069; IBA; IEA
- YAK1: enables, IDA PMID:21255108; IMP PMID:21255108; IBA; IEA

Genes annotated directly: enables, IEA (6):
MCK1, MKK1, MKK2, MPS1, RAD53, STE7

GO term: protein tyrosine kinase activity
Catalysis of the reaction: ATP + a protein tyrosine = ADP + protein tyrosine phosphate.
Identifier: GO:0004713
Synonyms: protein-tyrosine kinase activity
Parent terms: is a protein kinase activity
